Marie Cerebellar Ataxia
Homo sapiens, DisGeNET, all sources

UMLS: C0270749
Class: Disease or Syndrome

Score 0.3 or more (1):
SIL1

Score below 0.1, mostly text-mined (5):
- CACNA1A (calcium voltage-gated channel subunit alpha1 A)
- GNRH1 (gonadotropin releasing hormone 1)
- PRKCG (protein kinase C gamma)
- TK2 (thymidine kinase 2)
- BEAN1 (brain expressed associated with NEDD4 1)
